modification of postsynaptic actin cytoskeleton (GO:0098885)
Mus musculus, miEAA, GO Annotations indirect mature

microRNAs (28):
- mmu-miR-124-3p
- mmu-miR-136-5p
- mmu-miR-141-3p
- mmu-miR-15a-5p
- mmu-miR-17-5p
- mmu-miR-183-5p
- mmu-miR-1927
- mmu-miR-200a-3p
- mmu-miR-223-3p
- mmu-miR-24-3p
- mmu-miR-26a-5p
- mmu-miR-298-5p
- mmu-miR-301b-3p
- mmu-miR-30e-5p
- mmu-miR-340-5p
- mmu-miR-3473d
- mmu-miR-34a-5p
- mmu-miR-511-5p
- mmu-miR-532-5p
- mmu-miR-541-5p
- mmu-miR-668-3p
- mmu-miR-674-5p
- mmu-miR-709
- mmu-miR-7a-1-3p
- mmu-miR-7a-2-3p
- mmu-miR-7b-5p
- mmu-miR-804
- mmu-miR-9-5p
